Disease: neurodevelopmental disorder with hearing loss, seizures, and brain abnormalities
Species: Rattus norvegicus
Database: Rat Genome Database disease ontology annotations
Description: An autosomal recessive disorder characterized by severe neurologic impairment including intellectual disability, intractable epilepsy, microcephaly, abnormal muscle tone, and sensorineural hearing loss.
Identifier: DOID:9004336
Synonyms: AFG2A-RELATED CONDITION; EHLMRS; epilepsy, hearing loss, and intellectual disability syndrome; Epilepsy, Hearing Loss, and Mental Retardation Syndrome; MICROCEPHALY-INTELLECTUAL DISABILITY-SENSORINEURAL HEARING LOSS-EPILEPSY-ABNORMAL MUSCLE TONE SYNDROME; NEDHSB
Parent terms: is a intellectual disability; is a epilepsy; is a syndrome; is a Hearing Loss
Evidence codes: ISO sequence orthology

Genes annotated directly (1):
- Afg2a (AAA ATPase AFG2A): ISO from OMIM; ISO from ClinVar PMID:16199547
